negative regulation of synaptic transmission, cholinergic
Rattus norvegicus, Gene Ontology annotations

Any process that stops, prevents, or reduces the frequency, rate or extent of cholinergic synaptic transmission, the process of communication from a neuron to another neuron across a synapse using the neurotransmitter acetylcholine.

Identifier: GO:0032223
Synonyms: down regulation of synaptic transmission, cholinergic; down-regulation of synaptic transmission, cholinergic; downregulation of synaptic transmission, cholinergic
Parent terms: is a regulation of synaptic transmission, cholinergic; is a negative regulation of synaptic transmission
Regulates: negatively regulates synaptic transmission, cholinergic
Child terms with annotated genes: negative regulation of acetylcholine secretion, neurotransmission (1)
Aspect: biological process
Evidence codes: ISO sequence orthology; ISS sequence or structural similarity

Genes annotated directly (2):
- Colq (collagen like tail subunit of asymmetric acetylcholinesterase): involved in, ISS; ISO
- Hspg2 (heparan sulfate proteoglycan 2): involved in, ISO

Further genes annotated to more specific terms (1):
Htr6
